summarized
Homo sapiens, Harmonizome dataset GeneRIF Biological Term Annotations

Set type: biological term
Association: gene-biological term associations from literature-supported statements describing functions of genes
Measurement: association by literature curation

Genes (64):
- ABL1 (ABL proto-oncogene 1, non-receptor tyrosine kinase)
- ADAM17 (ADAM metallopeptidase domain 17)
- ADIPOQ (adiponectin, C1Q and collagen domain containing)
- AGTR1 (angiotensin II receptor type 1)
- AGTR2 (angiotensin II receptor type 2)
- AR (androgen receptor)
- ASIC3 (acid sensing ion channel subunit 3)
- BRD4 (bromodomain containing 4)
- CDH1 (cadherin 1)
- CEBPB (CCAAT enhancer binding protein beta)
- CHI3L1 (chitinase 3 like 1)
- CRP (C-reactive protein)
- CTSG (cathepsin G)
- CYP1A2 (cytochrome P450 family 1 subfamily A member 2)
- CYP2C8 (cytochrome P450 family 2 subfamily C member 8)
- CYP2C9 (cytochrome P450 family 2 subfamily C member 9)
- CYP3A4 (cytochrome P450 family 3 subfamily A member 4)
- CYP3A5 (cytochrome P450 family 3 subfamily A member 5)
- ESR1 (estrogen receptor 1)
- ETS1 (ETS proto-oncogene 1, transcription factor)
- F2 (coagulation factor II, thrombin)
- FHIT (fragile histidine triad diadenosine triphosphatase)
- FMO3 (flavin containing dimethylaniline monoxygenase 3)
- FYN (FYN proto-oncogene, Src family tyrosine kinase)
- GBA1 (glucosylceramidase beta 1)
- GSTM1 (glutathione S-transferase mu 1)
- GSTT1 (glutathione S-transferase theta 1)
- GUSB (glucuronidase beta)
- HMOX1 (heme oxygenase 1)
- IDO1 (indoleamine 2,3-dioxygenase 1)
- IL17A (interleukin 17A)
- IL22 (interleukin 22)
- ITGB2 (integrin subunit beta 2)
- LACRT (lacritin)
- LEP (leptin)
- MACC1 (MET transcriptional regulator MACC1)
- MAPT (microtubule associated protein tau)
- MECP2 (methyl-CpG binding protein 2)
- MEN1 (menin 1)
- MIR31 (microRNA 31)
- MTHFR (methylenetetrahydrofolate reductase)
- NAMPT (nicotinamide phosphoribosyltransferase)
- NPS (neuropeptide S)
- NPSR1 (neuropeptide S receptor 1)
- PAK1 (p21 (RAC1) activated kinase 1)
- PGR (progesterone receptor)
- PTN (pleiotrophin)
- RARRES2 (retinoic acid receptor responder 2)
- RPGR (retinitis pigmentosa GTPase regulator)
- SERPINA12 (serpin family A member 12)
- SLC2A4 (solute carrier family 2 member 4)
- SNCA (synuclein alpha)
- SSTR1 (somatostatin receptor 1)
- SSTR5 (somatostatin receptor 5)
- STAR (steroidogenic acute regulatory protein)
- STMN1 (stathmin 1)
- TARDBP (TAR DNA binding protein)
- TERT (telomerase reverse transcriptase)
- TLR4 (toll like receptor 4)
- TMPRSS6 (transmembrane serine protease 6)
- TRPA1 (transient receptor potential cation channel subfamily A member 1)
- XRCC5 (X-ray repair cross complementing 5)
- XRCC6 (X-ray repair cross complementing 6)
- YY1 (YY1 transcription factor)
